Organism: Mus musculus
Source: MSigDB 2026.2.Mm, Mammalian Phenotype Ontology

Members (36):
- 4930447C04Rik (RIKEN cDNA 4930447C04 gene)
- Ago4 (argonaute RISC catalytic subunit 4)
- Ankrd31 (ankyrin repeat domain 31)
- Cep63 (centrosomal protein 63)
- Dmrtb1 (DMRT-like family B with proline-rich C-terminal, 1)
- Fbxo47 (F-box protein 47)
- Gt(ROSA)26Sor (gene trap ROSA 26, Philippe Soriano)
- Hfm1 (helicase for meiosis 1)
- Hormad1 (HORMA domain containing 1)
- Hsf1 (heat shock factor 1)
- Hsf2 (heat shock factor 2)
- Kctd19 (potassium channel tetramerisation domain containing 19)
- Mcmdc2 (minichromosome maintenance domain containing 2)
- Mei4 (meiotic double-stranded break formation protein 4)
- Meioc (meiosis specific with coiled-coil domain)
- Meiosin (meiosis initiator)
- Mir202 (microRNA 202)
- Msh5 (mutS homolog 5)
- Mybl1 (Myb proto-oncogene like 1)
- Rad21l (RAD21-like (S. pombe))
- Rec114 (REC114 meiotic recombination protein)
- Rec8 (REC8 meiotic recombination protein)
- Spata22 (spermatogenesis associated 22)
- Spdya (speedy/RINGO cell cycle regulator family, member A)
- Spo11 (SPO11 initiator of meiotic double stranded breaks)
- Stag3 (STAG3 cohesin complex component)
- Syce1 (synaptonemal complex central element protein 1)
- Syce3 (synaptonemal complex central element protein 3)
- Tdrd9 (tudor domain containing 9)
- Tdrkh (tudor and KH domain containing protein)
- Terb2 (telomere repeat binding bouquet formation protein 2)
- Tet1 (tet methylcytosine dioxygenase 1)
- Top6bl (TOP6B like initiator of meiotic double strand breaks)
- Trip13 (thyroid hormone receptor interactor 13)
- Ube2b (ubiquitin-conjugating enzyme E2B)
- Zc3hc1 (zinc finger, C3HC type 1)

Gene list: MP_ABNORMAL_SYNAPTONEMAL_COMPLEX
an anomaly in the formation of the proteinaceous structure involved in the pairing of homologous chromosomes during first prophase of meiosis
Exact source: MP:0009452
